Relations of Homo sapiens ZBTB37 in curated interaction databases, through Pathway Commons

ZBTB37 interacts with FOXP3 (IntAct/BioGRID) [PMID 25609649]; HNF4A (BIND) [PMID 14988562]; HSPB1 (IntAct/BioGRID) [PMID 25277244]; SH3BP4 (IntAct/BioGRID) [PMID 18654987]; VIRMA (BioGRID) [PMID 29507755]; YTHDC1 (BioGRID) [PMID 34048709]; ZBTB34 (BioGRID) [PMID 33961781].